Gene list: Carcinoma Of Larynx
Species: Homo sapiens
Database: Harmonizome dataset DisGeNET Gene-Disease Associations
Link: https://www.disgenet.org/browser/0/1/0/C0595989
Set type: disease
Association: gene-disease associations curated from genetic association studies
Measurement: genetic association by data aggregation from genome-wide association and other genetic association studies

Genes (377):
CYP1B1, NUTM1, TREX2, RECQL5, TLR1, MYC, PDCD4, CD28, TGFB1, GZMB, CELF1, PROM1, TOPBP1, SLC2A1, MT1X, SH3GL2, RAN, SLCO6A1, MT1A, ENTPD5, FLT1, MPZ, RUNX3, GSTT1, DCTN6,
CRYAB, BDNF, NTRK2, EPCAM, XIAP, ARL11, EPHA7, MMP14, OGT, BTG2, TET1, IL17A, ENG, KMT2C, BMI1, NME1, CDKN1A, PLK1, NHS, NTHL1, VIM, AURKA, EPHX1, FUT4, KLHDC7B,
HADH, MIB1, RSPO1, AKT1, CTNNB1, CASP3, TIMP3, ZYX, S100B, MT1B, PIK3CB, CHAF1B, NOTCH1, PMP22, FGF3, PRKD1, GSK3B, CKAP4, TGFA, XPO5, NAT1, IL12RB2, MYCT1, TGFB3, CDH1,
GSTM1, SLC22A23, MGMT, CHEK2, UBE2Z, SOCS1, LAT, LGALS1, PRPF31, INTS2, CNOT8, WEE1, GDE1, HK2, HCLS1, PSMD9, IL2RA, SLC7A5, ATF3, LIMS1, ERCC2, SSTR2, RELA, MMP3, HLA-B,
PARK7, KHDRBS1, TIMP2, ZNF654, NLK, PRPH2, ADIPOR2, MT1M, ESR2, RBPJ, VTCN1, FOXN3, ISG20, ANXA2, PRLR, EMP1, MMP11, FGFR1, LASP1, CAST, TMED7, TLR4, GAPDH, PGF, BSG,
S100A8, KMT2A, NUP62, MTAP, XRCC3, ACSS2, CCN4, HOXC6, NFE2L2, KHSRP, IL1B, VCAN, INPPL1, PDCD1LG2, SOX2, MAPK8, SNRPD1, XPA, ABCG2, ANKRD36B, S100A2, EGFR, TP63, KLK11, MTOR,
IL17F, FOXP4, DCTN4, SMUG1, MDM2, S100A1, OGG1, GGNBP2, FGFR3, RECQL, ADAM10, NR1H2, ERCC4, SESN2, XPC, TNFRSF1B, SYT1, CADM1, RBP1, CAT, STAT3, PDLIM7, FUNDC1, PTGS2, CHAF1A,
MLH1, DKK1, IFNG, TCF4, MLIP, SETD2, GSTP1, CIP2A, NOS3, BRCA1, S100A4, RPE65, CSF2, CTTN, FOS, ULK2, TOP2B, HSPA4, ZNRD2, ADH5, CCL20, NR0B1, ADAMTS5, MSH6, TNFSF13,
CYP1A1, GRN, SLC2A3, MMP8, CTSB, SOD2, AKR1A1, ULBP3, INPP4B, TNF, CYP2E1, CNDP2, TCF3, VEGFA, CDKN2A, UCN2, PTEN, AVP, MT1F, MAP4K4, PSIP1, TACSTD2, PTTG1, TNFRSF1A, ANXA5,
APAF1, CMAS, SLC7A11, STK11, LARP6, ERCC1, MPO, MMP1, IFI27, SQSTM1, SYK, KLF5, MCL1, ELAVL1, UVRAG, ESR1, XRCC1, SLC3A2, CNOT7, RAD50, ERBB2, IGF1, PIK3CA, USE1, FSD1,
KCNH2, ZEB2, RARB, LOX, ACAN, PIK3CD, CLDN7, TICAM2, GSTK1, TP53, ITGB1, CCND1, MIF, CYP2B6, PDIA3, IL2RB, MTNR1A, KDR, CSTA, MSH2, TCF7L2, LAD1, DAPK1, ACKR3, CD14,
PTK2, ETS1, CBY1, GABPA, HMGA2, ATG5, FSD1L, DCN, COL7A1, EZH2, JAG1, COMMD3-BMI1, MT-CO2, MAP3K8, SLC12A9, POU5F1, PTOV1, HSP90AB1, ATG10, MKI67, TMED7-TICAM2, ILK, DCAF12, WNK1, MUC2,
MMP9, CXCL12, GPX1, TERT, GSTM3, CLDN1, EPAS1, SIGLEC7, CALM3, PFN1, BCL2, ACE, ADH1B, SLPI, AK6, CREB1, PAG1, TGFB2, PIK3R1, HIF1A, ALG1, CXCL8, PLA2G15, PTPN11, CD274,
HPGDS, CAPN1, MT1G, MMP2, NAT2, CYP2C19, MRE11, MAPK3, MEOX2, ECM1, PTK2B, CSNK2A2, CUX1, IL23R, GTF2H1, MUC1, ERCC6, NBN, MT1E, RAD23B, DICER1, SATB2, CCR6, NLRP2, STN1,
GSTM2, F3, CXCR4, CD44, PLK2, HES1, MT2A, GORASP1, UGT1A7, ERCC5, TARBP2, PLOD2, BRCA2, CAV1, PIK3CG, ACCS, ELMO3, TIMP1, UGT1A1, IL6, SULT1E1, ADH1C, NUCLEOLIN, ARRB1, CAPN10,
MT1H, IGF1R
